Organism: Rattus norvegicus
Source: Rat Genome Database disease ontology annotations
Evidence codes: ISO sequence orthology

Genes annotated directly (1):
- H3f3b (H3.3 histone B): ISO from OMIM; ISO from ClinVar PMID:25741868

Disease: Bryant-Li-Bhoj neurodevelopmental syndrome 2
A Bryant-Li-Bhoj neurodevelopmental syndrome that is characterized predominantly by moderate to severe global developmental delay with impaired intellectual development, poor or absent speech, and delayed motor milestones nd that has material basis in heterozygous mutation in the H3F3B gene on chromosome 17q25.
Identifier: DOID:0051012
Synonyms: BRYLIB2
Parent terms: is a Bryant-Li-Bhoj neurodevelopmental syndrome
